# miR-7-5p

Organism: Mus musculus
Source: TargetScan Mouse
Method: predicted from conserved seed matches in 3' UTRs; 8mer sites are usually the strongest, then 7mer-m8 and 7mer-A1

Predicted targets whose best site is 7mer-1a (115):
Tnk2 Tcerg1 Prdm11 Gmpr Ube2d3 Srsf1 Slc25a37 Rybp Tafa1 Zbtb20 Gpbp1 Tnrc6a Socs2 Cand1 Sack1b Med12l Atrn Vdac3 Xiap Ptpn6 Mpzl3 Fam120a Kdm7a Tmem64 Slc25a16
Otud7a Chpt1 Rpgrip1 Pitpna Prss12 Tnrc6b Ppp1r2 Spopl Grin2a Gga2 Cdc73 Mtfr1l Nfib Slc16a7 Adgrl2 Lsm12 Dgkd Mdga2 Zfand4 Ddi2 Srgap2 Hs2st1 Csnk2a1 Eif3j1 Eif5b
Basp1 Sh3glb1 Fbxl6 Thap12 Uhmk1 Cpeb2 Wwp1 Kmt2a Tapt1 Uba5 Ube2k Gm28635 Klf9 Pogk Klhl28 Rc3h2 Pik3cb Cert1 Slc22a4 Tet1 Med13l Ulk2 Smox Orai1 Smarca4
1700003E16Rik Slirp Itga4 Crybg3 Gata6 Suds3 Rufy2 Hcn4 Gatad2b Aplp2 Sgk1 Lingo1 Nxt2 Cacnb4 Cox6a1 Braf Arid2 Ppp6r3 Memo1 Slc16a10 Col1a2 Mbd2 Slc23a1 Brd3 Aven
Atg7 Mettl25b Ube2g1 Kirrel1 Bmpr2 Ctnnd1 Usp48 Igsf3 Zbtb43 Plcb1 Pappa Zmiz1 Eif4ebp2 Arhgap32 Fxr1

Predicted targets whose best site is 7mer-m8 (203):
1110032F04Rik, 1700025G04Rik, Aak1, Abcc6, Abhd8, Abi2, Ablim1, Adam11, Add2, Ago1, Agps, Ankfy1, Ankrd12, Anxa13, Arf3, Arih1, Atp2b2, Atxn7, Bahd1, Bcr, Becn1, Bicra, Ca7, Cadm3, Calr,
Capza1, Ccdc43, Ccnt2, Ccser2, Cd72, Cdc25b, Cetn3, Clasp2, Clip3, Cnn3, Cnnm4, Cnot8, Cnp, Col2a1, Cptp, Crebrf, Crk, Cry2, Csmd1, Csmd3, Ctdsp2, Cul1, Cxcl2, Dach1, Diras1,
Dnajc5, Edc3, Eif4e, Eloc, Enah, Entrep2, Erbb4, Extl3, Fbxo7, Flrt2, Fos, Foxo6, Fzd5, Gabra1, Galnt3, Gemin2, Glg1, Glo1, Gm10118, Gspt1, Hcfc2, Hcn1, Hells, Hnrnpul2, Hoxa3,
Hpcal4, Hs3st5, Hycc2, Ids, Igf2bp2, Ipo7, Irs4, Kcnb1, Kcnj2, Kdm3b, Klf13, Klf4, Kmt5a, Lemd3, Lin52, Lrp10, Lrrc1, Lrrc58, Lrrc59, Lrtm2, Lss, Lzts3, Map3k9, Mettl1, Mgat4c,
Mios, Mknk1, Mob1b, Necab1, Nipal3, Nucks1, Osbpl5, Ost4, Patl1, Pax6, Pbx3, Pcdh1, Pcsk1, Pcsk7, Pde4d, Pfn2, Pgm3, Phactr1, Phaf1, Phf21a, Pias1, Pim1, Plag1, Plec, Plxna1,
Ppfia3, Ppif, Ppl, Prxl2a, Psmd2, Ptk2, Purb, Rab5if, Ralgapa2, Rbfox1, Rbfox3, Rbm26, Rela, Retreg2, Rfx7, Rgs8, Rimkla, Rnf20, Rras2, Rreb1, Satb1, Scn2b, Selenos, Sema4c, Sema6d,
Serp1, Six4, Sla2, Slc22a23, Slc25a15, Slc38a4, Slc5a3, Slc6a8, Smarcd1, Smg1, Smndc1, Socs7, Srrm3, Ssbp2, Ssx2ip, Stox2, Susd6, Tada2b, Tbc1d10b, Tbkbp1, Tcea3, Tcf4, Timm50, Tmed9, Tmem245,
Tmub2, Trak2, Trp53inp2, Trpm7, U2surp, Ube2d2a, Ubqln4, Ulk3, Usf3, Usp6nl, Vcf1, Vma21, Vps26a, Wapl, Wnt2b, Xpo7, Zbtb1, Zbtb2, Zbtb22, Zfp148, Zfp212, Zfp397, Zfp609, Zfp652, Zfp768,
Zfp91, Zhx3, Zmat2

Predicted targets whose best site is 8mer (193):
Adcy9, Adh1, Aldoc, Alkbh3, Ambra1, Arid4a, Arrb1, Asxl1, Atf7, Atxn1, Bcorl1, Bloc1s4, Bzw1, Cacng7, Ccdc120, Ccdc89, Ccnq, Cct4, Cdr1os, Celsr1, Cggbp1, Champ1, Chd3, Chsy3, Ckap4,
Cnppd1, Cntnap1, Commd1, Crls1, Ctdspl, Cyth3, Dcstamp, Ddit4, Dhcr24, Dlgap1, Dnpep, Doc2b, Egr3, Elavl3, Elfn2, Epha3, Erg28, Esrrg, Ezh1, Fam131b, Fam168a, Fam168b, Fam53c, Fbxo28, Fbxw2,
Fgf1, Fndc4, Foxn3, G3bp2, Gal3st3, Gbp11, Ggt7, Ghitm, Gjc1, Gli3, Gmeb1, Grin2b, Gtf2a1, H2-Ob, H6pd, Hadh, Hdlbp, Herpud2, Hhip, Hoxd4, Icmt, Ide, Iglon5, Igsf8, Ints10,
Irs2, Jade1, Kif13a, Kif16b, Kif1c, Klf12, Klhl26, Ksr1, Lbr, Leng1, Lrrc71, Ltn1, Mafg, Mafk, Map4, Mapkap1, Marchf11, Marf1, Mars2, Megf9, Mknk2, Mlh3, Mob2, Mrgprf, Naa60,
Nab1, Naif1, Nfic, Nhej1, Nlgn2, Nlrx1, Nova2, Npepl1, Nr1h2, Nr2c1, Nr4a3, Nrep, Nrsn1, Ogt, Osbpl11, Oxr1, Pacsin1, Pan2, Parp1, Pcbp3, Pcnx2, Pde4a, Pfn4, Pik3cd, Pilra,
Plet1, Plp2, Pole4, Pphln1, Pphln1-ps1, Prkcb, Psen1, Psme3, Psmf1, Ptgfrn, Raf1, Rb1, Rbms1, Rbmx, Rest, Rfx2, Rgs7bp, Rhod, Rnf141, Rnf144a, Ro60, Rps6kb1, Rpusd2, Rsbn1, Rsbn1l,
Rspry1, Sack1a, Sdccag8, Sephs1, Septin8, Shank1, Shank2, Shank3, Shq1, Skp1, Sla, Slc25a23, Slc38a2, Slc4a4, Slc4a7, Slc6a9, Slit1, Smim12, Smyd5, Snca, Sp1, Spata2, Spty2d1, Strn, Strn3,
Tbc1d1, Tcf12, Tfrc, Tk2, Tmem267, Trim24, Trmt13, Ublcp1, Ubr5, Vdac1, Vti1a, Wasf3, Wdr47, Wipf2, Ylpm1, Zbtb38, Zc3h4, Zfp395
